GO term: proline dehydrogenase activity
Species: Aspergillus nidulans FGSC A4
Database: Gene Ontology annotations
Description: Catalysis of the reaction: L-proline + a quinone = (S)-1-pyrroline-5-carboxylate + a quinol + H+.
Identifier: GO:0004657
Synonyms: proline oxidase activity
Parent terms: is a oxidoreductase activity, acting on the CH-NH group of donors, quinone or similar compound as acceptor
Aspect: molecular function
Evidence codes: IBA biological aspect of ancestor; IEA electronic annotation

Genes annotated directly (3):
- ANIA_02786 (NAD(P)/FAD-dependent oxidoreductase): enables, IBA
- ANIA_04975 (FAD-dependent oxidoreductase): enables, IBA
- ANIA_08657 (NAD(P)/FAD-dependent oxidoreductase): enables, IBA

Genes annotated directly: enables, IBA; IEA (4):
ANIA_06026, ANIA_09277, ANIA_11221, prnD
